Organism: Homo sapiens
Source: Rat Genome Database disease ontology annotations
Evidence codes: IAGP association of genotype and phenotype

Genes annotated directly (1):
- SEL1L (SEL1L adaptor subunit of SYVN1 ubiquitin ligase): IAGP from ClinVar; IAGP from OMIM

Disease: progressive ataxia absent speech neurodevelopmental disorder with poor growth and dysmorphic facies
A syndrome characterized by dysmorphic facies, delayed motor development with ataxic or spastic gait, impaired intellectual development with absent speech, and poor overall growth, including microcephaly and short stature,  that has material basis in homozygous mutation in the SEL1L gene on chromosome 14q31.
Identifier: DOID:0070813
Synonyms: NEDGSAF
Parent terms: is a autosomal recessive disease; is a syndrome; is a Facies; is a Ataxia; is a speech disorder
